# paracellular

Organism: Homo sapiens
Source: Harmonizome dataset GeneRIF Biological Term Annotations
Set type: biological term
Association: gene-biological term associations from literature-supported statements describing functions of genes
Measurement: association by literature curation

Genes (47):
ABCC9 ADIPOQ APP AQP3 CACNA1D CD24 CDH5 CLDN1 CLDN12 CLDN16 CLDN2 CLDN3 CLDN4 CLDN5 CLDN7 CLDN8 COL18A1 CRH EPHA2 FLT1 FPR2 FYN HGF HMGB1 HP
ICAM1 IL13 KCNJ8 KDR MMP9 NEDD4L NUMB OCLN PARD3 PPP1CA PRKCZ PTEN PTGER2 PTGER4 PTK2B RHOA TFF3 TGFB1 TJP1 TMEM204 TPSAB1 WNK1
